cellular response to vasopressin
Homo sapiens, Gene Ontology annotations

Any process that results in a change in state or activity of a cell (in terms of movement, secretion, enzyme production, gene expression, etc.) as a result of a vasopressin stimulus.

Identifier: GO:1904117
Parent terms: is a cellular response to peptide hormone stimulus; is a response to vasopressin
Aspect: biological process
Evidence codes: IEA electronic annotation; ISS sequence or structural similarity; NAS non-traceable author statement

Genes annotated directly (7):
- PLCB1 (phospholipase C beta 1): involved in, IEA
- SCNN1D (sodium channel epithelial 1 subunit delta): involved in, NAS PMID:24419567
- SCNN1A (sodium channel epithelial 1 subunit alpha): involved in, NAS PMID:24419567
- CDC6 (cell division cycle 6): involved in, IEA
- SCNN1B (sodium channel epithelial 1 subunit beta): involved in, NAS PMID:24419567
- SCNN1G (sodium channel epithelial 1 subunit gamma): involved in, NAS PMID:24419567
- ADCY6 (adenylate cyclase 6): involved in, ISS

Complexes and other annotated entities (3):
- Amiloride-sensitive sodium channel complex, alpha-beta-gamma: involved in, NAS PMID:24419567
- Amiloride-sensitive sodium channel complex, delta-alpha-beta-gamma: involved in, NAS PMID:24419567
- Amiloride-sensitive sodium channel complex, delta-beta-gamma: involved in, NAS PMID:24419567
